Organism: Sus scrofa
Source: TISSUES (Jensen lab), knowledge channel; confidence from 1 to 5
Aspect: BrendaTissueOBO

Genes annotated directly (1):
- SPRP (small proline-rich protein): confidence 4, UniProtKB-RC

Term: trachea
1: The cartilaginous and membranous tube descending from the larynx and branching into the right and left main bronchi. It is kept patent by a series of about twenty transverse horseshoe-shaped cartilages. Called also windpipe. 2: One of a system of minute tubes ramifying throughout the body of a terrestrial arthropod and delivering air to the tissues. Called also tracheal tubule.
Identifier: BTO:0001388
Parent terms: is a respiratory system
